microRNA set: ARFRP1
Species: Homo sapiens
Database: miEAA, miRTarBase mature

microRNAs (1):
- hsa-miR-26b-5p
